Organism: Xenopus tropicalis
Source: Gene Ontology annotations
Aspect: biological process
Evidence codes: IBA biological aspect of ancestor; IEA electronic annotation

Genes annotated directly (2):
- LOC613063 (cathepsin D-like): acts upstream of or within, IEA
- ctsd (cathepsin D): acts upstream of or within, IEA

Genes annotated directly: involved in, IBA (4):
- sppl2b (signal peptide peptidase like 2B)
- sppl2a (signal peptide peptidase like 2A)
- sppl3 (signal peptide peptidase like 3)
- hm13 (histocompatibility (minor) 13)

Further genes annotated to more specific terms (9):
- adam10 (ADAM metallopeptidase domain 10)
- adam17 (ADAM metallopeptidase domain 17)
- adam19 (ADAM metallopeptidase domain 19)
- bace1 (beta-site APP-cleaving enzyme 1)
- bace2 (beta-secretase 2)
- LOC100491788 (metalloproteinase ADAM10-like)
- mbtps2
- psen1 (presenilin 1)
- psen2 (presenilin 2)

GO term: membrane protein proteolysis
The proteolytic cleavage of a transmembrane protein leading to the release of its intracellular or ecto-domains.
Identifier: GO:0033619
Parent terms: is a proteolysis
Child terms with annotated genes: membrane protein ectodomain proteolysis (8); membrane protein intracellular domain proteolysis (1)
